Organism: Homo sapiens
Source: Probes & Drugs

Targets (4):
- CYP3A4 (cytochrome P450 family 3 subfamily A member 4): biochemical pActivity 4.65
- EGFR (epidermal growth factor receptor): covalent; biochemical pActivity 6.45; cellular pActivity 7.34
- CYP2C9 (cytochrome P450 family 2 subfamily C member 9): biochemical pActivity 4.75
- CYP2D6 (cytochrome P450 family 2 subfamily D member 6 (gene/pseudogene)): biochemical pActivity 4.78

Compound: PD138457
